lissencephaly 9 with complex brainstem malformation
Xenopus tropicalis, Alliance of Genome Resources disease annotations

A lissencephaly characterized by global developmental delay, impaired intellectual development with poor or absent speech, pachygyria, lissencephaly, and malformation of the brainstem that has material basis in heterozygous mutation in the MACF1 gene on chromosome 1p34.3.

Identifier: DOID:0112228
Synonyms: LIS9; lissencephaly 9; lissencephaly with brainstem hypoplasia; lissencephaly with decussation defect; posterior-predominant lissencephaly-broad flat pons and medulla-midline crossing defects syndrome; spectraplakinopathy type I
Parent terms: is a lissencephaly; is a autosomal dominant disease
Evidence codes: IEA electronic annotation

Associated genes (1):
- macf1 (microtubule actin crosslinking factor 1): implicated via orthology, IEA based on MACF1 (Hsa)
